regulation of microtubule-based movement
Sus scrofa, Gene Ontology annotations

Any process that modulates the rate, frequency, or extent of microtubule-based movement, the movement of organelles, other microtubules and other particles along microtubules, mediated by motor proteins.

Identifier: GO:0060632
Parent terms: is a regulation of microtubule-based process
Regulates: regulates microtubule-based movement
Child terms with annotated genes: regulation of cilium movement (27); regulation of organelle transport along microtubule (5); regulation of intraciliary retrograde transport (3); regulation of retrograde axon cargo transport (1)
Aspect: biological process
Evidence codes: IBA biological aspect of ancestor; IEA electronic annotation

Genes annotated directly (2):
- MAP2 (microtubule associated protein 2): involved in, IBA
- MAP4 (microtubule associated protein 4): involved in, IBA

Genes annotated directly: involved in, IEA (4):
APC, FNTA, FNTB, HDAC6

Further genes annotated to more specific terms (36):
- CATSPER1 (cation channel sperm associated 1)
- LAMP1 (lysosomal associated membrane protein 1)
- MKKS (MKKS centrosomal shuttling protein)
- PRDM14 (PR/SET domain 14)
- TACR3 (tachykinin receptor 3)
- TRIM58 (tripartite motif containing 58)
- DEFB4A (defensin, beta 1)
- DYNLT2B (dynein light chain Tctex-type 2B)
- CFAP69 (cilia and flagella associated protein 69)
- TPPP2 (tubulin polymerization promoting protein family member 2)
- STK11 (serine/threonine kinase 11)
- RNASE10 (ribonuclease A family member 10 (inactive))
- TACR1 (tachykinin receptor 1)
- TTLL6 (tubulin tyrosine ligase like 6)
- BORCS5 (BLOC-1 related complex subunit 5)
- IQCF1 (IQ motif containing F1)
- TTC21B (tetratricopeptide repeat domain 21B)
- CFAP43 (cilia and flagella associated protein 43)
- CFAP206 (cilia and flagella associated protein 206)
- RUFY4 (RUN and FYVE domain containing 4)
- EPPIN
- BBS1 (Bardet-Biedl syndrome 1)
- TACR2 (tachykinin receptor 2)
- A0A287AZ32
- KIF9 (kinesin family member 9)
- DRC2 (dynein regulatory complex subunit 2)
- HAP1 (huntingtin associated protein 1)
- GAS2L2 (growth arrest specific 2 like 2)
- CFAP298 (cilia and flagella associated protein 298)
- CCDC40 (coiled-coil domain 40 molecular ruler complex subunit)
- CCR6 (C-C motif chemokine receptor 6)
- CFAP20 (cilia and flagella associated protein 20)
- ADAM7 (ADAM metallopeptidase domain 7)
- GRK2 (G protein-coupled receptor kinase 2)
- DNAAF1 (dynein axonemal assembly factor 1)
- DRC1 (dynein regulatory complex subunit 1)
